# FOXD4L1 (forkhead box D4 like 1)

Organism: Homo sapiens
Source: ChEA3 tissue library, lung
Content: genes co-expressed with the factor in samples of this tissue

Co-expressed genes (300):
AC017104.4, PHB1P6, HMGB3P10, ZNF285BP, LRIT3, RP4-597N16.1, SRRM5, POU4F3, MREGP1, OR2H5P, PHB1P5, RP4-612B18.3, AP001331.1, RP1-101K10.4, FOXD4L6, AC090286.2, RPS15AP36, VHLL, RP11-565J7.1, GPR62, MRPL40P1, FREY1, SPMIP10, AP002530.2, RP11-66N11.6,
DCAF12L1, RP11-197B12.1, ZNF519P4, AK4P5, CDH24, FDPSP8, TMEM183AP1, HELT, ZKSCAN8P2, TUBB2B, HOXD13, VCX, OR2H2, MSX2, GS1-304P7.1, DCAF4L1, AMH, RP11-38J22.2, KRT28, RP11-1021O19.2, DBIP2, GBX1, HMGN1P13, RP11-488L18.6, CENPL,
DLX5, FAM169A, CBX2, CNTF, AL022345.7, CLCP2, AC117947.1, DHX9, HNRNPA0, HNRNPA1, RP11-734C14.2, AC009336.19, RP11-447H19.2, GS1-304P7.2, RP11-361M10.3, EIF3KP1, SEPHS1, CLDN15, OR11M1P, AC018641.7, RP11-325P15.1, UTS2R, ACNATP, ADNP2, SOX9,
FEN1, RP3-336K20__B.2, AP002414.1, CORT, CFL1P8, FOXD4L4, RP11-1167A19.6, SEPTIN14P12, MYLK2, POU2AF3, LRRIQ4, RP11-216N14.5, AMY2A, UBL4B, PPAN-P2RY11, HOXC9, AC005740.4, RNF225, RP5-1099C19.2, FOXI1, RP11-460N20.7, HOXC10, SETD1B, CICP16, ASIC3,
MTA2, LPGAT1, KIF18B, PCDH19, RP3-461F17.1, CDCA5, ZCCHC12, LMNB1, AL022345.10, RP11-751K21.1, METTL13, EIF3LP3, ADM5, HNRNPA3, GTF3C4, CBX8, YWHAG, RP11-496I2.5, HNRNPR, POGK, PATL1, CTD-2367A17.1, SLC4A2, FOXM1, RORB,
PRR22, GLIS3, CDH22, ADAM1A, SLC10A5, COL2A1, LL0XNC01-240C2.1, RP11-161H23.10, RP5-862P8.2, MEGF8, MID1, B4GALNT1, PCNPP1, TSSK5P, CCAR2, DDX23, SH3GL1P1, AC013439.4, PELP1, KRT18P37, THUMPD3, FSCN2, RP13-128O4.3, HNRNPF, KRT8P29,
SRSF1, ZWINT, QRFP, CNR1, GTSE1, PITX2, PRPS1P2, RP11-49I11.3, ANP32A, RPL12P30, TFAP2B, RP11-58A17.3, OVGP1, MEP1B, FAM186B, ZBTB12, DNM1, LIN9, RP11-864J10.2, NALF2, PNN, SLFNL1, FBXO5, FOXD4, TIGD3,
TUBB, TAF5L, CCSAP, TWNK, UBE2QL1, RUMY3, JADE3, TXNRD3, RP11-108F13.2, YOD1, RP11-121C6.4, TAS2R5, FAM168B, ZNF90P2, CS, DIRAS1, CENPF, TCP10L, HCN3, ZNRF3, UBQLN4, UCK1, CTD-2319I12.3, DBNDD1, RP11-115N12.1,
NODAL, U2AF2, SMG7, VN1R90P, PRCC, RP11-315D16.2, TRMU, RABL6, CHMP4BP1, CERS6, CCNE1, TARDBP, MAFG, RP11-757O6.6, CNP, RNF40, ZNF833P, GINS1, PDCL2, HEXIM1, ATXN7L3, ST8SIA2, ERF, ZBTB5, ANAPC2,
RP11-490D19.11, RPL19P1, YTHDF1, PRC1, TLCD5, TMEFF2, NPY4R, ALX4, H2BW2, AGGF1P2, HNRNPL, CHRNA10, RUMY4, ARHGAP11A, GGT1, MYO1E, PPM1AP1, RRH, OVOL3, TRA2B, PCDHB2, PAK6, FNDC8, TMEM81, IPO9,
CUEDC1, SPINDOC, IGLVIVOR22-2, FOXD4L3, ACTG1P3, SRC, RP11-974F13.1, QRICH2, NUP210, CTD-2008P7.6, REPIN1, GPR161, ATP2A2, SLC22A5, HSD17B1P1, KIFC2, ADGRB2, SMC1A, MGAT5B, PCNX3, TICRR, UBFD1, AL589743.1, AADAT, ESPL1,
TEX14BP, HMGN5, Z95704.3, SMCR8, GSK3A, CATSPERQ, ULK1, MCM7, RP11-816B4.1, MAMDC4, LRRC66, PDE8A, GGT8P, RBM15B, RAB15, RCC2, DUSP9, TATDN2, RHPN2, NPY4R2, IGFL1P1, MAP7, DNAJC22, GRAMD1A, RP11-326L17.1
